# Ras protein signal transduction (GO:0007265)

Organism: Caenorhabditis elegans
Source: WormEnrichr library Coexpression Predicted GO Biological Process 2018
Set type: genes predicted for the term from their co-expression with genes already linked to it

Genes (145):
aex-3, ags-3, alg-1, apb-1, apl-1, aqp-2, arx-6, asd-2, atat-2, atf-2, atgp-1, B0198.3, C17H11.6, cap-1, ccb-1, cdka-1, ceh-20, ceh-34, ceh-48, ceh-6, ceh-88, cmd-1, cmk-1, cog-1, cpna-5,
cst-1, cwn-2, daf-19, daf-3, dct-1, dep-1, dgn-1, dhcr-7, dlg-1, dpy-27, dsh-1, dyf-19, eat-16, efn-2, egl-30, egl-44, elt-3, elt-6, exc-7, exc-9, F10E7.9, F43B10.1, F47G4.4, fos-1, ftt-2,
gid-2, gldi-4, goa-1, gpb-1, gtf-2A2, hbl-1, his-71, hlb-1, hlh-30, hst-3.2, iff-2, ins-1, jmjd-3.1, jnk-1, kal-1, kin-20, klc-2, ldb-1, let-526, let-60, let-607, lgg-2, lgl-1, lin-11, lin-17,
lin-39, lrch-1, M03C11.1, mab-5, madd-2, mapk-15, marc-4, mbk-2, mec-8, mig-10, mig-15, mig-2, mls-2, mps-2, mvk-1, nab-1, nhr-3, nhr-49, nsy-4, pha-4, plx-2, pmk-1, pmk-3, pptr-1, pros-1,
ptp-3, rab-14, rab-28, rabr-1, rcan-1, rei-2, rgs-1, rhgf-2, rho-1, ric-3, rrc-1, sad-1, sdn-1, sek-1, sem-4, smp-1, snf-1, sox-2, sox-3, sqst-1, sup-12, sup-37, syd-1, syd-2, syg-2,
tbx-2, tli-1, tlp-1, toca-1, ttx-1, twf-2, unc-108, unc-115, unc-129, unc-43, unc-6, unc-84, unc-97, vab-23, vab-3, vab-9, Y67D8C.9, Y82E9BR.14, zag-1, zfp-1
